Organism: Schizosaccharomyces pombe
Source: Gene Ontology annotations
Aspect: biological process
Evidence codes: IMP mutant phenotype

Genes annotated directly (5):
- elp4 (elongator complex subunit Elp4): involved in, IMP PMID:22768388
- ctu2 (cytosolic thiouridylase subunit Ctu2): involved in, IMP (happens during cellular response to oxidative stress) PMID:23874237
- elp1 (elongator subunit Iki3): involved in, IMP PMID:22768388
- elp3 (elongator complex histone acetyltransferase subunit Elp3): involved in, IMP PMID:22768388; IMP (happens during cellular response to oxidative stress) PMID:23874237
- elp6 (elongator complex subunit Elp6): involved in, IMP PMID:22768388

GO term: regulation of cytoplasmic translational fidelity
Any process that modulates the ability of the cytoplasmic translational apparatus to interpret the genetic code.
Identifier: GO:0140018
Parent terms: is a regulation of translational fidelity; is a regulation of cytoplasmic translational elongation
